ciliary rootlet
Homo sapiens, Harmonizome dataset COMPARTMENTS Text-mining Protein Localization Evidence Scores

A cytoskeleton-like structure, originating from the basal body at the proximal end of a cilium, and extending proximally toward the cell nucleus. Rootlets are typically 80-100 nm in diameter and contain cross striae distributed at regular intervals of approximately 55-70 nm. (Gene Ontology, GO_0035253)

Set type: cellular component
Association: protein-cellular component associations from automated text-mining of biomedical literature
Measurement: association by text-mining

Genes (21):
- ANAPC2 (anaphase promoting complex subunit 2)
- CROCC (ciliary rootlet coiled-coil, rootletin)
- NEK4 (NIMA related kinase 4)
- MYOC (myocilin)
- RAB28 (RAB28, member RAS oncogene family)
- SPA17 (sperm autoantigenic protein 17)
- RPGRIP1 (RPGR interacting protein 1)
- RPGRIP1L (RPGRIP1 like)
- CNGB1 (cyclic nucleotide gated channel subunit beta 1)
- KTN1 (kinectin 1)
- RPGR (retinitis pigmentosa GTPase regulator)
- DNM2 (dynamin 2)
- DNAH9 (dynein axonemal heavy chain 9)
- PSEN1 (presenilin 1)
- MARCHF7 (membrane associated ring-CH-type finger 7)
- APP (amyloid beta precursor protein)
- GLUL (glutamate-ammonia ligase)
- CALM3 (calmodulin 3)
- CALM1 (calmodulin 1)
- CALM2 (calmodulin 2)
- ALPP (alkaline phosphatase, placental)
